Gene list: HP_OPTIC_NERVE_APLASIA
Species: Homo sapiens
Database: MSigDB 2026.2.Hs, Human Phenotype Ontology
Description: Optic nerve aplasia. Congenital absence of the optic nerve. [https://orcid.org/0000-0002-0736-9199]
Exact source: HP:0012521

Members (7):
SIX6, SOX2, OTX2, RBSN, MAU2, TBC1D32, PAX6
